SLC25A32
Homo sapiens, miEAA, NPInter mature

microRNAs (68):
- hsa-miR-208b-3p
- hsa-miR-374c-5p
- hsa-miR-3143
- hsa-miR-223-3p
- hsa-miR-142-3p
- hsa-miR-214-5p
- hsa-miR-301a-3p
- hsa-miR-340-5p
- hsa-miR-708-3p
- hsa-miR-302c-3p
- hsa-miR-6835-3p
- hsa-miR-3666
- hsa-miR-181b-3p
- hsa-miR-532-3p
- hsa-miR-296-3p
- hsa-miR-490-3p
- hsa-miR-217-5p
- hsa-miR-4271
- hsa-miR-4289
- hsa-miR-135b-5p
- hsa-miR-92b-3p
- hsa-miR-370-3p
- hsa-miR-3681-3p
- hsa-miR-4257
- hsa-miR-4262
- hsa-miR-186-3p
- hsa-miR-215-5p
- hsa-miR-130a-3p
- hsa-miR-618
- hsa-miR-33a-3p
- hsa-miR-338-3p
- hsa-miR-454-3p
- hsa-miR-25-3p
- hsa-miR-593-3p
- hsa-miR-4500
- hsa-miR-31-5p
- hsa-miR-9-5p
- hsa-miR-5590-3p
- hsa-miR-4458
- hsa-miR-499a-3p
- hsa-miR-140-3p
- hsa-miR-342-3p
- hsa-miR-655-3p
- hsa-miR-582-3p
- hsa-miR-103a-2-5p
- hsa-miR-107
- hsa-miR-152-3p
- hsa-miR-2110
- hsa-miR-208a-3p
- hsa-miR-34a-3p
- hsa-miR-665
- hsa-miR-139-3p
- hsa-miR-98-5p
- hsa-miR-301b-3p
- hsa-miR-3139
- hsa-miR-33b-3p
- hsa-miR-4295
- hsa-miR-587
- hsa-miR-202-3p
- hsa-miR-668-3p
- hsa-miR-367-3p
- hsa-miR-4328
- hsa-miR-130b-3p
- hsa-miR-873-5p
- hsa-miR-192-3p
- hsa-miR-28-3p
- hsa-miR-155-3p
- hsa-miR-324-3p
